Compound: ACADESINE
Species: Homo sapiens
Database: DGIdb

Targets (7):
- PRKAA2 (protein kinase AMP-activated catalytic subunit alpha 2): activator; ChEMBL, TTD
- PRKAA1 (protein kinase AMP-activated catalytic subunit alpha 1): activator; ChEMBL
- PRKAG2 (protein kinase AMP-activated non-catalytic subunit gamma 2): activator; ChEMBL
- PRKAB1 (protein kinase AMP-activated non-catalytic subunit beta 1): activator; ChEMBL
- PRKAG3 (protein kinase AMP-activated non-catalytic subunit gamma 3): activator; ChEMBL
- PRKAB2 (protein kinase AMP-activated non-catalytic subunit beta 2): activator; ChEMBL
- PRKAG1 (protein kinase AMP-activated non-catalytic subunit gamma 1): activator; ChEMBL
